# MP:0010029 abnormal basicranium morphology

Organism: Mus musculus
Source: Enrichr library MGI Mammalian Phenotype 2017
Set type: genes associated with a phenotype

Genes (21):
Acan Bcl11b Braf Col2a1 Dlx5 Dlx6 Evc2 Fgfr2 Fgfr3 Foxc1 Gsc Hapln1 Hspg2 Idua Ltbp3 Mir140 Nog Npr2 Ptch1 Sh3pxd2b Sp3
